Set: positive regulation of cell cycle
Species: Danio rerio
Database: FishEnrichr library Phenotype GeneRIF Predicted zscore
Set type: genes predicted for the term from their co-expression with genes already linked to it

Genes (51):
- atp6v0ca (ATPase H+ transporting V0 subunit ca)
- avp (arginine vasopressin)
- bbs1 (Bardet-Biedl syndrome 1)
- bmp10 (bone morphogenetic protein 10)
- ccdc80 (coiled-coil domain containing 80)
- cdh5 (cadherin 5)
- chd5 (chromodomain helicase DNA binding protein 5)
- cnbpb (CCHC-type zinc finger, nucleic acid binding protein b)
- cnn2 (calponin 2)
- dll4 (delta like canonical Notch ligand 4)
- ednraa (endothelin receptor type Aa)
- en1a (engrailed homeobox 1a)
- fabp7a (fatty acid binding protein 7, brain, a)
- fosl2 (FOS like 2, AP-1 transcription factor subunit)
- foxo1a (forkhead box O1 a)
- foxo4 (forkhead box O4)
- gap43 (growth associated protein 43)
- get1 (guided entry of tail-anchored proteins factor 1)
- gna12a (G protein subunit alpha 12a)
- hes1 (hes family bHLH transcription factor 1)
- hspb7 (heat shock protein family B (small) member 7)
- id3 (inhibitor of DNA binding 3)
- igf2b (insulin like growth factor 2b)
- il6st (interleukin 6 cytokine family signal transduce)
- jdp2b (Jun dimerization protein 2b)
- kank2 (KN motif and ankyrin repeat domains 2)
- klf6a (KLF transcription factor 6a)
- ltbp3 (latent transforming growth factor beta binding protein 3)
- mcamb (melanoma cell adhesion molecule b)
- mdka (midkine a)
- msna (moesin a)
- npy (neuropeptide Y)
- pdcd4b (programmed cell death 4b)
- pmaip1 (phorbol-12-myristate-13-acetate-induced protein 1)
- popdc2 (popeye domain cAMP effector 2)
- prkd1 (protein kinase D1)
- ptmaa (prothymosin alpha a)
- ptmab (prothymosin alpha b)
- rab1ab (RAB1A, member RAS oncogene family b)
- rab5aa (RAB5A, member RAS oncogene family, a)
- rpl36 (ribosomal protein L36)
- scube1 (signal peptide, CUB domain, EGF-like 1)
- smad9 (SMAD family member 9)
- spi1b (Spi-1 proto-oncogene b)
- spry4 (sprouty homolog 4 (Drosophila))
- srgap2 (SLIT-ROBO Rho GTPase activating protein 2)
- stat6 (signal transducer and activator of transcription 6, interleukin-4 induced)
- tfpi2 (tissue factor pathway inhibitor 2)
- tgfb1a (transforming growth factor, beta 1a)
- tnfrsf1a (tumor necrosis factor receptor superfamily, member 1a)
- zeb2b (zinc finger E-box binding homeobox 2b)
